# absent egg cylinders

Organism: Mus musculus
Source: Mouse Genome Informatics, Mammalian Phenotype annotations of single-gene genotypes

inability of inner cell mass cells to grow towards the abembryonic pole to form a cylinder-like structure

Genes whose perturbation gives this phenotype (22):
- Acvr1b (activin A receptor, type 1B): Acvr1b<tm1Enl>/Acvr1b<tm1Enl> PMID:9512518
- Brca1 (breast cancer 1, early onset): Brca1<tm1Whl>/Brca1<tm1Whl> PMID:8698242
- Ccdc59 (coiled-coil domain containing 59): Ccdc59<em1(IMPC)J>/Ccdc59<em1(IMPC)J>
- Cops2 (COP9 signalosome subunit 2): Cops2<tm1Nwe>/Cops2<tm1Nwe> PMID:12972599
- Dmbt1 (deleted in malignant brain tumors 1): Dmbt1<tm1Qaa>/Dmbt1<tm1Qaa> PMID:15452149
- Kdm1a (lysine (K)-specific demethylase 1A): Kdm1a<tm1.2Tche>/Kdm1a<tm1.2Tche> PMID:19098913
- l11Jus11: l11Jus11/l11Jus11 PMID:16466971
- l11Jus2: l11Jus2/l11Jus2 PMID:16466971
- Med28 (mediator complex subunit 28): Med28<tm1.2Vra>/Med28<tm1.2Vra> PMID:26445504
- Ncapg2 (non-SMC condensin II complex, subunit G2): Ncapg2<tm1Jdc>/Ncapg2<tm1Jdc> PMID:14729962
- Nle1 (notchless homolog 1): Nle1<l11Jus1>/Nle1<l11Jus1> PMID:16466971
- Pkm (pyruvate kinase, muscle): Pkm<em1(IMPC)Bay>/Pkm<em1(IMPC)Bay>
- Pold3 (polymerase (DNA-directed), delta 3, accessory subunit): Pold3<em1Linl>/Pold3<em1Linl> PMID:29447390
- Rack1 (receptor for activated C kinase 1): Rack1<tm1Sbif>/Rack1<tm1Sbif> PMID:23212600
- Rbbp8 (retinoblastoma binding protein 8, endonuclease): Rbbp8<tm1Whl>/Rbbp8<tm1Whl> PMID:15831459
- Sall4 (spalt like transcription factor 4): Sall4<tm1Yam>/Sall4<tm1Yam> PMID:19476507
- Smad4 (SMAD family member 4): Smad4<tm1Cxd>/Smad4<tm1Cxd> PMID:9520423
- Smarcc1 (SWI/SNF related BAF chromatin remodeling complex subunit C1): Smarcc1<tm1Rhs>/Smarcc1<tm1Rhs> PMID:11604513
- Sox2 (SRY (sex determining region Y)-box 2): Sox2<tm1Rlb>/Sox2<tm1Rlb> PMID:12514105; Sox2<tm1.2Vlcg>/Sox2<tm1.2Vlcg> PMID:23029233; Sox2<tm1.1Vep>/Sox2<tm1.2Vlcg> PMID:23029233
- Supv3l1 (suppressor of var1, 3-like 1 (S. cerevisiae)): Supv3l1<tm1Whle>/Supv3l1<tm1Whle> PMID:22562243
- Tsix (X (inactive)-specific transcript, opposite strand): Tsix<tm1Enl>/? PMID:11262229
- Yy1 (YY1 transcription factor): Yy1<tm1Yshi>/Yy1<tm1Yshi> PMID:10490658

Identifier: MP:0001694
Synonyms: failure to form egg cylinders
Parent terms: is a abnormal egg cylinder morphology
